Organism: Schizosaccharomyces pombe
Source: Gene Ontology annotations
Aspect: molecular function
Evidence codes: TAS traceable author statement

Genes annotated directly (1):
- atg2 (autophagy-associated protein Atg2): enables, TAS PMID:41296734

GO term: triglyceride transfer activity
Directly binding to a triglyceride and delivering it either to an acceptor molecule or to a specific location.
Identifier: GO:0140344
Synonyms: triglyceride carrier activity
Parent terms: is a lipid transfer activity
